ZNF620 (zinc finger protein 620)
Homo sapiens, ChEA3, Enrichr query co-occurrence library

Content: the 300 genes that most often appear with the factor in gene lists submitted for enrichment analysis

Co-occurring genes (298):
EGR1 FZD9 NCOA3 AURKB BHLHE40 CDC25A POLR1B POPDC1 FAM111B FANCA LRIG1 HOOK2 ATAD5 CHEK2 DLGAP5 ABLIM1 HERC5 PBX1 CCNE2 PMAIP1 HHAT MCM10 ABCB1 ZNF107 CGN
BRCA2 FAM169A CDC6 ARHGAP42 CENPF POLR1G ZNF253 GINS1 CENPU BIRC5 HOOK1 SLC25A15 GDF15 NASP MRPL36 KIF21A THBS1 CPA4 CENPV RRM2 GDAP1 STOX1 E2F7 HYAL1 ZNF431
PDPK1 SNX10 TET1 EXO1 CADPS2 DPYSL2 VCAN DEPDC1B PTP4A3 MYBL2 KIF5C CDC7 ACVR2B SLC16A9 DDIT4 BRCA1 CHD6 CHD7 DMKN ERBB3 ERCC6L ZNF678 ZNF608 BUB1 PPP1R9A
CHEK1 CELSR1 CXCR4 AIF1L TTK VEGFA FLVCR1 PIGU FNBP1L TTF2 ZFP14 KIF20A LCOR ZSCAN16 COLEC11 PARD6B CLSPN MYB B3GNT2 SMIM29 JAKMIP2 ZNF714 E2F8 CEP55 DUSP5
SLC2A3 WEE1 MYO5C KIF20B HELLS ZNF367 TICRR SYNE3 ECT2 SLC7A11 MELTF GPR19 PKN1 FGFR1 SH3BGRL2 PSAT1 ZNF85 MYEF2 DNMT1 CCDC138 ZNF480 CXCL8 WNK3 RRAGD XRCC2
DNA2 SOX4 BAZ2B MKI67 KLHL24 KIF11 SLC19A2 DTL NUP210 ITGA2 PANK1 ADM CDCA4 LONP1 ENPP4 SEMA6A ZNF551 MAP2K6 SALL2 LMNB1 CDCA5 ZNF93 ZNF273 VLDLR MGAT4A
E2F5 RAD51AP1 UTRN RAP1GAP2 SKA1 ZNF695 ITM2C POU2F1 BARD1 DNMT3B OIP5 ID3 DHX8 BMAL2 FADS1 MACC1 MCM4 IL6R ZNF462 CXCL10 TPBG MBTD1 RIMS2 EPCAM EPB41
GINS2 ARID3B RFWD3 CDCP1 DNMT3A PPL MDK DNAJC6 DMTF1 OCIAD2 CHAC2 SATB1 ZNF738 ZNF100 KIF14 CLGN CHRNA5 SCML2 LGALS12 SKA3 ZNF33B TNIK KBTBD8 QPRT GNPDA1
USP54 WDHD1 SBK1 DDR2 MREG MCM3 ADD2 ASF1B RNF144B CCNJ MAP7 MAN1C1 UGCG PXDN STRIP2 RTKN2 BCL11A STC2 EMB EPSTI1 DSCC1 NUF2 STRBP PDE7A SORT1
ZNF483 PIK3R3 MCM7 CCNE1 BST2 TFDP2 TRAIP ZNF711 IGF2BP1 RFC4 CHAF1A SFXN2 KIAA1958 TP53INP1 ZNF827 INSL6 PRKCSH TPD52 LIN28A UNG MSI1 DLEC1 FAM184A SLAIN1 DPYSL3
NEDD4L THAP9 TPX2 PLK4 SEMA3C HPSE CCND2 BLM PMEL RNF157 TOP2A GREB1 FOS CD200 IFIT1 ZFP69B ZNF92 ZNF493 ZNF793 ARFGEF3 CDKN1A JARID2 LAMC2 MED12L CCNA2
KIF2C GINS4 PPP1R3B RNF144A ZHX2 FEM1C IFIT2 IFIT3 ZNF573 TMEM268 DENND11 LFNG AP1S3 KIF15 SOCS2 CBX2 CENPK AGO2 MSH6 POLR2D CDC25C AKR1C3 ZNF704
